Organism: Homo sapiens
Source: CellMarker 2.0
Tissue: Blood
Condition: normal

Marker genes (2):
- CD27 (CD27 molecule): experiment (PMID 31543876, 34802108, 35027754)
- CD19 (CD19 molecule): experiment (PMID 35027754)

Cell type: Switched memory B cell(Sw MB), Blood
Cell Ontology: CL:0000972
Papers: A Computational Pipeline for the Diagnosis of CVID Patients. Frontiers in immunology 2019 (PMID 31543876) | Immunological Evaluation of Patients Affected with Jacobsen Syndrome Reveals Profound Not Age-Related Lymphocyte Alterations. Journal of clinical immunology 2021 (PMID 34802108) | T cell characteristics associated with toxicity to immune checkpoint blockade in patients with melanoma. Nature medicine 2022 (PMID 35027754)
